epidermal cell differentiation
Macaca mulatta, Gene Ontology annotations

The process in which a relatively unspecialized cell acquires specialized features of an epidermal cell, any of the cells making up the epidermis.

Identifier: GO:0009913
Parent terms: is a epithelial cell differentiation; part of epidermis development
Child terms with annotated genes: sebaceous gland cell differentiation (1); keratinocyte differentiation (65); hair cell differentiation (18)
Aspect: biological process
Evidence codes: IBA biological aspect of ancestor; IEA electronic annotation

Genes annotated directly (6):
- OVOL1 (ovo like transcriptional repressor 1): involved in, IBA
- GLI1 (GLI family zinc finger 1): involved in, IEA
- OVOL3 (ovo like zinc finger 3): involved in, IBA
- HDAC1 (histone deacetylase 1): involved in, IEA
- SPINK5 (serine peptidase inhibitor Kazal type 5): involved in, IEA
- OVOL2 (ovo like zinc finger 2): involved in, IBA; IEA

Further genes annotated to more specific terms (84):
KRT75 SCEL TPRN RHBDF2 MED1 GRHL2 CASP14 KRT2 GRXCR1 PAFAH1B1 ERCC2 EVPL MYO6 USH2A UGCG KRT76 LOC718942 DLX3 SOD1 LOC697511 IL17A SLC4A7 ERCC3 WNT5A ASAH1
PLEC KRT79 ST14 KRT7 NXPE3 LOC711440 PNPLA1 OPN3 KRT1 KRT4 KRT3 KRT86 POU2F3 JAG2 KRT78 IFT22 CDSN BCR GATA6 ABCA12 WNT16 CLIC4 KRT82 PI3 ACER1
WHRN TGM1 PLS1 KRT80 KRT85 KRT10 IFT27 CASP3 IVL KDF1 MAFB KRT16 KRT71 TXNIP KCNQ1 ANXA1 KRT74 KRT84 TGM3 MYO3B F7FL02 EXPH5 CERS3 LOC100424162 CLRN2
CDH3 DSP KRT73 ADAM9 CSTA TMEM132E EPHA2 SLC39A2 LOC718983
